neuroepithelial cell differentiation
Sus scrofa, Gene Ontology annotations

The process in which epiblast cells acquire specialized features of neuroepithelial cells.

Identifier: GO:0060563
Parent terms: is a columnar/cuboidal epithelial cell differentiation
Child terms with annotated genes: neuroendocrine cell differentiation (6); odontoblast differentiation (3)
Aspect: biological process
Evidence codes: IEA electronic annotation; ISS sequence or structural similarity

Genes annotated directly (2):
- SOX11 (SRY-box transcription factor 11): involved in, ISS; IEA
- SOX4 (SRY-box transcription factor 4): involved in, ISS; IEA

Further genes annotated to more specific terms (9):
ARX BCCIP DLX3 INSM1 PAX4 RFX6 SMAD2 TGFB1 WNT11
